# RNA phosphodiester bond hydrolysis, exonucleolytic (GO:0090503)

Organism: Homo sapiens
Source: miEAA, GO Annotations indirect mature

microRNAs (188):
hsa-miR-3179, hsa-miR-939-3p, hsa-miR-548h-5p, hsa-miR-4689, hsa-miR-4722-3p, hsa-miR-661, hsa-miR-6797-5p, hsa-miR-33a-3p, hsa-miR-98-5p, hsa-miR-507, hsa-miR-483-3p, hsa-miR-548l, hsa-miR-4645-3p, hsa-let-7g-5p, hsa-miR-7854-3p, hsa-miR-3154, hsa-miR-149-3p, hsa-miR-4500, hsa-miR-10a-5p, hsa-miR-3927-3p, hsa-miR-766-3p, hsa-miR-3152-5p, hsa-miR-6887-5p, hsa-let-7c-5p, hsa-miR-3129-3p,
hsa-miR-409-3p, hsa-miR-7977, hsa-miR-374b-5p, hsa-miR-6785-5p, hsa-let-7d-5p, hsa-miR-32-5p, hsa-miR-5011-5p, hsa-miR-548aq-5p, hsa-miR-6513-3p, hsa-miR-376a-2-5p, hsa-miR-548as-5p, hsa-miR-1277-5p, hsa-miR-6847-5p, hsa-miR-1321, hsa-miR-3929, hsa-miR-5692b, hsa-miR-192-5p, hsa-miR-6747-3p, hsa-miR-545-5p, hsa-miR-6858-5p, hsa-miR-4478, hsa-let-7b-5p, hsa-miR-6859-5p, hsa-miR-196b-5p, hsa-miR-4756-5p,
hsa-miR-548ad-5p, hsa-miR-615-3p, hsa-miR-377-3p, hsa-miR-4784, hsa-miR-548n, hsa-miR-548ae-5p, hsa-miR-6734-3p, hsa-miR-5692c, hsa-miR-557, hsa-miR-521, hsa-miR-612, hsa-miR-877-3p, hsa-miR-548au-5p, hsa-miR-6860, hsa-miR-548i, hsa-miR-3163, hsa-miR-3667-3p, hsa-miR-4284, hsa-miR-6847-3p, hsa-miR-410-3p, hsa-miR-92a-3p, hsa-miR-129-5p, hsa-miR-374a-5p, hsa-miR-6851-5p, hsa-miR-379-5p,
hsa-miR-6727-3p, hsa-miR-8062, hsa-miR-191-3p, hsa-miR-3125, hsa-miR-1249-5p, hsa-miR-320a-3p, hsa-miR-7106-5p, hsa-miR-1208, hsa-miR-202-3p, hsa-miR-1-3p, hsa-miR-4747-3p, hsa-miR-6514-3p, hsa-miR-26b-3p, hsa-miR-5197-3p, hsa-miR-8054, hsa-miR-3150b-3p, hsa-miR-8485, hsa-miR-3916, hsa-miR-4728-5p, hsa-miR-3942-3p, hsa-let-7a-5p, hsa-miR-548c-5p, hsa-miR-1297, hsa-miR-6884-5p, hsa-miR-383-3p,
hsa-miR-499b-3p, hsa-miR-34a-5p, hsa-miR-6804-5p, hsa-miR-1276, hsa-miR-33a-5p, hsa-miR-548y, hsa-miR-3123, hsa-miR-215-5p, hsa-miR-6883-5p, hsa-miR-548ar-5p, hsa-miR-190a-3p, hsa-miR-6831-5p, hsa-miR-24-3p, hsa-miR-548ab, hsa-miR-6127, hsa-miR-548av-5p, hsa-miR-1253, hsa-miR-548k, hsa-miR-6849-3p, hsa-let-7f-5p, hsa-miR-6825-5p, hsa-miR-548bb-5p, hsa-miR-92b-3p, hsa-miR-4779, hsa-miR-548s,
hsa-let-7i-5p, hsa-miR-6778-3p, hsa-miR-6811-3p, hsa-miR-7159-3p, hsa-miR-485-5p, hsa-miR-26b-5p, hsa-miR-26a-5p, hsa-miR-3184-3p, hsa-miR-6133, hsa-miR-335-5p, hsa-miR-4433a-3p, hsa-miR-6770-5p, hsa-miR-1976, hsa-miR-3689d, hsa-miR-7-5p, hsa-miR-4739, hsa-miR-4257, hsa-miR-5583-5p, hsa-miR-3190-5p, hsa-miR-548b-5p, hsa-miR-124-3p, hsa-miR-497-3p, hsa-miR-1295b-3p, hsa-miR-548ay-5p, hsa-miR-4510,
hsa-miR-484, hsa-miR-548a-5p, hsa-miR-4774-3p, hsa-miR-6512-3p, hsa-miR-548o-5p, hsa-miR-548ap-5p, hsa-miR-6793-3p, hsa-miR-155-5p, hsa-miR-5189-5p, hsa-miR-646, hsa-miR-6129, hsa-miR-4465, hsa-miR-499a-3p, hsa-miR-548j-5p, hsa-miR-3529-5p, hsa-miR-1285-3p, hsa-miR-1247-3p, hsa-miR-6795-5p, hsa-miR-4279, hsa-miR-548ak, hsa-miR-559, hsa-miR-153-5p, hsa-miR-4704-5p, hsa-miR-548am-5p, hsa-miR-4451,
hsa-miR-4252, hsa-miR-6130, hsa-miR-548w, hsa-let-7e-5p, hsa-miR-6507-5p, hsa-miR-765, hsa-miR-6720-5p, hsa-miR-3926, hsa-miR-548d-5p, hsa-miR-214-5p, hsa-miR-3187-5p, hsa-miR-369-3p, hsa-miR-4458
